Organism: Homo sapiens
Source: Human Protein Atlas

Genes (218):
ABHD5, ADA, ADCY4, ADGRL4, AFAP1L1, AP1S2, ARAP3, ARHGAP26, ASNS, BCL6B, CAPN14, CASP7, CAVIN2, CCRL2, CD200, CD274, CD93, CDC42SE2, CDH5, CDK17, CEACAM1, CEACAM19, CEBPG, CHST2, CHSY1,
CLDN5, CLEC14A, CLEC1A, CLIC2, CMKLR2, CNN3, CORO2B, CPLX1, CPNE8, CYYR1, DBF4, DCHS1, DIPK2B, DNAH17, DOCK4, DOCK6, DUSP4, DYNLT5, DYSF, ECE1, ECSCR, EFNB1, EFNB2, EGFL7, EHD4,
ELK3, EMP1, EOGT, ERG, ESAM, ETS1, ETS2, ETV6, FAM110D, FAM135A, FAM241A, FGFR1, FKBP1A, GABRE, GALNT15, GDF3, GIMAP4, GIMAP5, GIMAP6, GIMAP8, GNG11, GPR4, GRAP, GRPEL2, HDAC7,
HHEX, HID1, HLA-E, ICAM2, IFNGR2, IL15RA, IL1R1, IL3RA, IL4R, IRX3, ITGA3, ITGA5, ITPRIP, KANK3, KLF7, KLHL2, KLHL5, LDB2, LETM2, LGALS8, LYPD5, MALL, MAP1LC3B, MARCHF3, MEF2C,
MMRN2, MPZL2, MSANTD3, MSX1, MYCT1, NARF, NETO2, NOD1, NOL4L, NOS3, NOSTRIN, NOTCH4, NOVA2, NR5A2, NRN1, ODF2L, PALM2AKAP2, PARP14, PCDH12, PCSK6, PDCD1LG2, PDE1B, PDE2A, PDIA5, PEA15,
PECAM1, PELI1, PGS1, PIGA, PITPNC1, PLAT, PLEKHG1, PLPP3, PLSCR1, PLVAP, PRKCH, PRR29, PTPN12, PTPRB, PXN, RAB27A, RAMP3, RAP1B, RAPGEF5, RAPGEFL1, RASGRP3, RASIP1, RBBP8, RBM11, RBMS1,
RBMS2, RELL1, RFLNB, RHOJ, RHOU, RIN1, RIPK2, RNF145, ROBO4, RPGR, S100A10, S100A16, S1PR1, SCARF1, SELENOK, SEMA3F, SEMA4C, SEMA6B, SH2B3, SH2D3C, SH3RF3, SHANK3, SHE, SHROOM4, SIPA1L2,
SLC16A14, SLC35G2, SLFN5, SMOX, SNRK, SOCS2, SPRY1, SV2B, TAF1D, TAP2, TBC1D15, TBC1D30, TBC1D8, TBK1, TCAF2, TCF4, TEAD2, TEK, TGFBR2, TIE1, TLL1, TLR4, TM4SF1, TMEM132A, TMEM255B,
TMEM88, TSPAN13, UBE2D1, UBE2J1, UFM1, ULBP2, USP13, VAMP5, VWA1, WARS1, WWTR1, YES1, ZFAND2A, ZFP69B, ZNF160, ZNF419, ZNF597, ZNF799

Gene class: Kidney - Endothelial cells (cell type enriched in tissue)
